Organism: Mus musculus
Source: singleCellBase
Tissue: Small intestine

Markers, PMID 28686870 (6):
- Znrf3 (zinc and ring finger 3)
- Ascl2 (achaete-scute family bHLH transcription factor 2)
- Lgr5 (leucine rich repeat containing G protein coupled receptor 5)
- Olfm4 (olfactomedin 4)
- Tnfrsf19 (tumor necrosis factor receptor superfamily, member 19)
- Rnf43 (ring finger protein 43)

Cell type: Columnar cells, Small intestine
Subtypes: Crypt-based columnar cells (cbcs)
Papers: Intestinal Enteroendocrine Lineage Cells Possess Homeostatic and Injury-Inducible Stem Cell Activity
